Organism: Danio rerio
Source: FishEnrichr library GO Biological Process 2018
Set type: genes annotated to a Gene Ontology biological process

Genes (20):
nubp2, gphna, nubpl, si:ch211-207k7, nfu1, mocs2, isca1, nubp1, iba57, ciao3, narf, glrx5, ciao1, gphnb, zgc:110319, isca2, mbip, bdh2, mms19, ciapin1

Gene list: cofactor biosynthetic process (GO:0051188)
